butanediol biosynthetic process
Candida albicans SC5314, Gene Ontology annotations

The chemical reactions and pathways resulting in the formation of butanediol; the biologically relevant isomer is 2,3-butanediol.

Identifier: GO:0034079
Synonyms: butanediol anabolism; butanediol biosynthesis; butanediol fermentation; butanediol formation; butanediol synthesis; butylene glycol biosynthesis
Parent terms: is a pyruvate fermentation; is a butanediol metabolic process; is a glycol biosynthetic process; is a secondary alcohol biosynthetic process
Aspect: biological process
Evidence codes: IBA biological aspect of ancestor

Genes annotated directly (2):
- IFE1 (putative dehydrogenase): involved in, IBA
- IFE2 (Ife2p): involved in, IBA
